Organism: Gallus gallus
Source: Gene Ontology annotations
Aspect: biological process
Evidence codes: IEA electronic annotation

Genes annotated directly (1):
- ARG2 (arginase 2): involved in, IEA

GO term: negative regulation of macrophage inflammatory protein 1 alpha production
Any process that stops, prevents, or reduces the frequency, rate, or extent of production of macrophage inflammatory protein 1 alpha.
Identifier: GO:0071641
Synonyms: negative regulation of CCL3 production; negative regulation of chemokine (C-C motif) ligand 3 production; negative regulation of MIP-1a production
Parent terms: is a negative regulation of chemokine production; is a regulation of macrophage inflammatory protein 1 alpha production
Regulates: negatively regulates macrophage inflammatory protein-1 alpha production
